trans-Golgi network
Candida parapsilosis CDC317, Gene Ontology annotations

The network of interconnected tubular and cisternal structures located within the Golgi apparatus on the side distal to the endoplasmic reticulum, from which secretory vesicles emerge. The trans-Golgi network is important in the later stages of protein secretion where it is thought to play a key role in the sorting and targeting of secreted proteins to the correct destination.

Identifier: GO:0005802
Synonyms: TGN; trans Golgi network
Parent terms: is a Golgi apparatus subcompartment
Aspect: cellular component
Evidence codes: IEA electronic annotation

Genes annotated directly (1):
- PEP1 (type I sorting receptor): located in, IEA
